Organism: Mus musculus
Source: Alliance of Genome Resources curated wild-type expression
Aspect: anatomical structure

Genes expressed here (8):
- Thbs2 (thrombospondin 2): (TS28, immunohistochemistry) PMID:9705966
- Aldh1a1 (aldehyde dehydrogenase family 1, subfamily A1): (TS28, RNA in situ) PMID:11744377
- Adh4 (alcohol dehydrogenase 4 (class II), pi polypeptide): (TS28, RNA in situ) PMID:16047160
- Ndrg2 (N-myc downstream regulated gene 2): (TS28, immunohistochemistry) PMID:16520977
- Erbb2 (erb-b2 receptor tyrosine kinase 2): (TS28, immunohistochemistry) PMID:7887448
- Adh1 (alcohol dehydrogenase 1 (class I)): (TS28, RNA in situ) PMID:8892527; (TS28, RNA in situ) PMID:16047160
- Lipa (lipase A, lysosomal acid type): (TS28, RNA in situ) PMID:8725147; (TS28, immunohistochemistry) PMID:8725147
- Adh7 (alcohol dehydrogenase 7 (class IV), mu or sigma polypeptide): (TS28, RNA in situ) PMID:8892527

Structure: adrenal gland zona reticularis
Identifier: EMAPA:35116
Parent terms: part of adrenal cortex zone
